Organism: Homo sapiens
Source: miEAA, miRTarBase mature

microRNAs (11):
hsa-miR-106a-3p hsa-miR-3175 hsa-miR-3680-3p hsa-miR-450b-5p hsa-miR-501-5p hsa-miR-507 hsa-miR-557 hsa-miR-6777-5p hsa-miR-6878-5p hsa-miR-6889-5p hsa-miR-8485

microRNA set: PLIN1
